Organism: Mus musculus
Source: Gene Ontology annotations
Aspect: biological process
Evidence codes: IC inferred by curator; IDA direct assay; IEA electronic annotation; IGI genetic interaction; IMP mutant phenotype; ISO sequence orthology; ISS sequence or structural similarity; NAS non-traceable author statement

Genes annotated directly (45):
- Ager (advanced glycosylation end product-specific receptor): involved in, IGI with UniProtKB:P05067 (occurs in cerebral cortex) PMID:22406537
- Aim2 (absent in melanoma 2): acts upstream of or within, IGI with Nlrp3 PMID:23997220 | involved in, IMP PMID:19158675; IDA PMID:19158676; IDA PMID:34006824; IEA; 1 more
- Camp (cathelicidin antimicrobial peptide): involved in, ISO; IEA
- Casp1 (caspase 1): acts upstream of or within, IMP (positively regulates interleukin-1 beta production) PMID:18490713 | involved in, IDA PMID:21147462; NAS PMID:25879281; IDA PMID:27270401; IDA PMID:29255148; 2 more
- Casp4 (caspase 4, apoptosis-related cysteine peptidase): acts upstream of or within, IGI with Pycard (positively regulates interleukin-1 beta production) PMID:22002608; IGI with Nlrp3 (positively regulates interleukin-1 beta production) PMID:22002608
- Ccl19 (C-C motif chemokine ligand 19): involved in, IDA PMID:15845453
- Ccl3 (C-C motif chemokine ligand 3): involved in, IGI with Zfp36 PMID:21784977
- Ccr7 (C-C motif chemokine receptor 7): involved in, IC PMID:15845453
- Cd36 (CD36 molecule): involved in, IDA PMID:23812099
- Egr1 (early growth response 1): involved in, IMP PMID:11100120
- Fzd5 (frizzled class receptor 5): involved in, IGI with ComplexPortal:CPX-1134, Wnt5a (occurs in cerebral cortex neuron) PMID:21857966
- Gbp5 (guanylate binding protein 5): involved in, IMP PMID:22461501; IEA; ISO
- Gsdma3 (gasdermin A3): involved in, IDA PMID:33883744
- Gsdmd (gasdermin D): involved in, IDA PMID:26611636; IDA PMID:29195811; IDA PMID:29274245; IDA PMID:33883744
- Hk1 (hexokinase 1): involved in, IDA PMID:27374331
- Hmgb1 (high mobility group box 1): involved in, IMP PMID:19890330
- Hspb1 (heat shock protein family B (small) member 1): involved in, IDA PMID:12385642
- Ifnar1 (interferon (alpha and beta) receptor 1): acts upstream of or within, IMP PMID:23997220
- Ifng (interferon gamma): acts upstream of or within, IMP PMID:12925700 | involved in, IDA (occurs in microglial cell) PMID:26227742
- Il17a (interleukin 17A): acts upstream of or within, ISO
- Isl1 (ISL1 transcription factor, LIM/homeodomain): involved in, IDA PMID:22727192
- Jak2 (Janus kinase 2): involved in, IGI with Ifng (occurs in microglial cell) PMID:26227742; ISS; ISO; IEA
- Lpl (lipoprotein lipase): involved in, IGI with RNAcentral:URS00005C83FD_10090 (occurs in macrophage) PMID:22963823
- Mefv (Mediterranean fever): involved in, IDA PMID:27270401; IEA; ISO
- Naip5 (NLR family, apoptosis inhibitory protein 5): involved in, IDA PMID:29182158
- Nek7 (NIMA (never in mitosis gene a)-related expressed kinase 7): acts upstream of or within, ISO
- Nlrc4 (NLR family, CARD domain containing 4): involved in, IMP PMID:16648852; IMP PMID:16648853; IMP PMID:22484733; IEA; 1 more
- Nlrp1a (NLR family, pyrin domain containing 1A): involved in, IDA PMID:18511561; NAS PMID:25879281; ISO
- Nlrp1b (NLR family, pyrin domain containing 1B): involved in, NAS PMID:25879281; ISO
- Nlrp3 (NLR family, pyrin domain containing 3): acts upstream of or within, IGI with Casp4 (positively regulates interleukin-1 beta production) PMID:22002608; IGI with Pycard (positively regulates interleukin-1 beta production) PMID:22002608; IGI with Aim2 PMID:23997220; ISO | involved in, IDA PMID:23582325; IMP PMID:27374331; IDA PMID:28847925; IDA PMID:29255148; 4 more
- Nlrp6 (NLR family, pyrin domain containing 6): acts upstream of or within, ISO
- Nod1 (nucleotide-binding oligomerization domain containing 1): involved in, ISO; IEA
- Nod2 (nucleotide-binding oligomerization domain containing 2): involved in, ISS; ISO
- P2rx7 (purinergic receptor P2X, ligand-gated ion channel, 7): acts upstream of or within, IMP (positively regulates interleukin-1 beta production) PMID:11016935; IMP (positively regulates interleukin-1 beta production) PMID:15905573; IMP (positively regulates interleukin-1 beta production) PMID:18490713 | involved in, ISO; IEA
- Panx1 (pannexin 1): acts upstream of or within, IMP (positively regulates interleukin-1 beta production) PMID:18490713 | involved in, IEA; ISO
- Pycard (PYD and CARD domain containing): acts upstream of or within, IGI with Casp4 (positively regulates interleukin-1 beta production) PMID:22002608; IGI with Nlrp3 (positively regulates interleukin-1 beta production) PMID:22002608; IMP PMID:23997220 | involved in, IMP PMID:19158675; IDA PMID:27270401; IDA PMID:29255148; ISS; 2 more
- Rela (Rela proto-oncogene, NFKB subunit): acts upstream of, ISO
- Smad3 (SMAD family member 3): involved in, ISO; IEA
- Stmp1 (short transmembrane mitochondrial protein 1): involved in, IMP PMID:31836654
- Tlr2 (toll-like receptor 2): involved in, IGI with ComplexPortal:CPX-1134 (occurs in mononuclear phagocyte; part of cellular response to amyloid-beta; has input UniProtKB:P01584) PMID:22198949
- Tlr4 (toll-like receptor 4): involved in, IDA PMID:23812099; IEA; ISO
- Tlr6 (toll-like receptor 6): involved in, IDA PMID:23812099
- Tyrobp (TYRO protein tyrosine kinase binding protein): involved in, IMP (part of response to axon injury; occurs in microglial cell; part of microglial cell activation involved in immune response) PMID:25690660
- Usp50 (ubiquitin specific peptidase 50): acts upstream of or within, IMP (occurs in bone marrow macrophage) PMID:28094437; ISO (occurs in macrophage) PMID:28094437 | involved in, IEA
- Wnt5a (WNT family member 5A): involved in, IDA PMID:18174455; IGI with ComplexPortal:CPX-1134, Fzd5 (occurs in cerebral cortex neuron) PMID:21857966; IMP (occurs in cerebral cortex neuron) PMID:21857966; IEA; 1 more

Genes annotated directly: involved in, ISS; IEA; ISO (4):
F2rl1, Inava, Myd88, Tlr8

Genes annotated directly: involved in, ISO (8):
App, Ifi207, Ccr5, Ccn1, Il6, Stat3, Lilra5, Clec7a

Genes annotated directly: involved in, IEA; ISO (4):
- Casp8 (caspase 8)
- Tnf (tumor necrosis factor)
- Ripk2 (receptor (TNFRSF)-interacting serine-threonine kinase 2)
- Malt1 (MALT1 paracaspase)

Complexes and other annotated entities (8):
- Caspase-1 complex: involved in, IDA PMID:18725521
- NLRP1a inflammasome: involved in, NAS PMID:25879281
- NLRP1b inflammasome, allele-1 variant: involved in, NAS PMID:25879281
- NLRP1b inflammasome, allele-2 variant: involved in, NAS PMID:25879281
- NLRP1b inflammasome, allele-3 variant: involved in, NAS PMID:25879281
- NLRP1b inflammasome, allele-5 variant: involved in, NAS PMID:25879281
- NLRP3 inflammasome: involved in, IDA PMID:29255148
- Pyrin inflammasome: involved in, IDA PMID:27270401

GO term: positive regulation of interleukin-1 beta production
Any process that activates or increases the frequency, rate, or extent of interleukin-1 beta production.
Identifier: GO:0032731
Synonyms: positive regulation of IL-1 beta production; up regulation of interleukin-1 beta production; up-regulation of interleukin-1 beta production; upregulation of interleukin-1 beta production
Parent terms: is a regulation of interleukin-1 beta production; is a positive regulation of interleukin-1 production
Regulates: positively regulates interleukin-1 beta production
